female genitalia morphogenesis
Macaca mulatta, Gene Ontology annotations

The process in which the anatomical structures of female genitalia are generated and organized.

Identifier: GO:0048807
Parent terms: is a genitalia morphogenesis; part of female genitalia development
Aspect: biological process
Evidence codes: IEA electronic annotation

Genes annotated directly (1):
- RBP4 (retinol binding protein 4): involved in, IEA
